GO term: structural constituent of postsynaptic density
Species: Bos taurus
Database: Gene Ontology annotations
Description: The action of a molecule that contributes to the structural integrity of a postsynaptic density.
Identifier: GO:0098919
Parent terms: is a structural constituent of postsynaptic specialization
Aspect: molecular function
Evidence codes: IEA electronic annotation

Genes annotated directly (3):
- MPP2 (MAGUK p55 scaffold protein 2): enables, IEA
- SHANK1 (SH3 and multiple ankyrin repeat domains 1): enables, IEA
- DLG2 (discs large MAGUK scaffold protein 2): enables, IEA
